mmu-miR-181a
Mus musculus, miRecords validated targets

Validated targets (3):
- Bcl2 (B cell leukemia/lymphoma 2): PMID 17344418
- Tcra (T cell receptor alpha chain): PMID 17344418
- Cd69 (CD69 antigen): PMID 17344418
